Organism: Homo sapiens
Source: miEAA, NPInter mature

microRNAs (17):
hsa-miR-4298, hsa-miR-631, hsa-miR-4291, hsa-miR-769-3p, hsa-miR-205-3p, hsa-miR-2278, hsa-miR-1909-3p, hsa-miR-613, hsa-miR-505-3p, hsa-miR-577, hsa-miR-922, hsa-miR-1253, hsa-miR-450b-3p, hsa-miR-1-3p, hsa-miR-1265, hsa-miR-4271, hsa-miR-206

microRNA set: CPN2
